serine-tRNA ligase activity
Caenorhabditis elegans, Gene Ontology annotations

Catalysis of the reaction: ATP + L-serine + tRNA(Ser) = AMP + diphosphate + L-seryl-tRNA(Ser). Also catalyzes the formation of L-seryl-tRNA(Sec) from tRNA(Sec), the special tRNA for selenocysteine.

Identifier: GO:0004828
Synonyms: seryl-tRNA synthetase activity
Parent terms: is a aminoacyl-tRNA ligase activity
Aspect: molecular function
Evidence codes: IBA biological aspect of ancestor; IEA electronic annotation; ISS sequence or structural similarity

Genes annotated directly (3):
- sars-2 (serine--tRNA ligase): enables, IEA; IBA
- sars-1 (putative serine--tRNA ligase, cytoplasmic): enables, IEA; ISS; IBA
- K03B4.1 (Seryl-tRNA synthetase): enables, IBA
